Set: Abnormal Involuntary Movement
Species: Homo sapiens
Database: Harmonizome dataset DisGeNET Gene-Disease Associations
Description: anomaly in movements that occur independent of planning (e.g. reflexive behavior) (Mammalian Phenotype Ontology, MP_0003492)
Link: https://www.disgenet.org/browser/0/1/0/C0392702
Set type: disease
Association: gene-disease associations curated from genetic association studies
Measurement: genetic association by data aggregation from genome-wide association and other genetic association studies

Genes (22):
NR4A1 DRD2 DRD3 CYP4F3 GAD1 SOD2 ERBB4 PITX3 MAOA PANK2 EMD MAOB PPP1R1B FOXG1 HTR1A CYP2D6 TPI1 RGS9 CREB1 GPR88 COMT SPTBN2
